Bacterial Cell membrane (Bact CM)
Therapeutic Target Database, successful target



Drugs by highest clinical status
Approved: Diphtheria-tetanus vaccine; Amoxicillin (modulator); Teicoplanin (inhibitor); Delamanid (inhibitor)
Phase 3: D2A21 (modulator)
Phase 2: DPK-060 (enhancer); Brilacidin (enhancer); LTX-109 (modulator)
Phase 1: Friulimicin (inhibitor); IDR-1018 (regulator); Lotilibcin (modulator)
Discontinued in Phase 2: EREMOMYCIN (modulator)
Discontinued in Phase 1: CB-182804 (inhibitor)
Terminated: BMS-181184 (modulator); Ro-25-6833 (modulator)
